Gene list: Eukaryotic Translation Termination
Species: Homo sapiens
Database: Enrichr library Reactome Pathways 2024
Set type: genes taking part in a curated pathway
Resource: https://reactome.org/download-data

Genes (98):
18S RRNA, 28S RRNA, 5.8S RRNA, 5S RRNA, APEH, ETF1, FAU, GSPT1, GSPT2, HEMK2, RPL10, RPL10A, RPL10L, RPL11, RPL12, RPL13, RPL13A, RPL14, RPL15, RPL17, RPL18, RPL18A, RPL19, RPL21, RPL22,
RPL22L1, RPL23, RPL23A, RPL24, RPL26, RPL26L1, RPL27, RPL27A, RPL28, RPL29, RPL3, RPL30, RPL31, RPL32, RPL34, RPL35, RPL35A, RPL36, RPL36A, RPL36AL, RPL37, RPL37A, RPL38, RPL39, RPL39L,
RPL3L, RPL4, RPL41, RPL5, RPL6, RPL7, RPL7A, RPL8, RPL9, RPLP0, RPLP1, RPLP2, RPS10, RPS11, RPS12, RPS13, RPS14, RPS15, RPS15A, RPS16, RPS17, RPS18, RPS19, RPS2, RPS20,
RPS21, RPS23, RPS24, RPS25, RPS26, RPS27, RPS27A, RPS27L, RPS28, RPS29, RPS3, RPS3A, RPS4X, RPS4Y1, RPS4Y2, RPS5, RPS6, RPS7, RPS8, RPS9, RPSA, TRMT112, UBA52
